ABplppppap
Caenorhabditis elegans, WormBase anatomy annotations

embryonic cell

Identifier: WBbt:0005919
Parent terms: is a embryonic cell

Genes expressed here (8):
- egl-18 (Putative transcription factor egl-18): WBPaper00004833
- elt-6 (Transcription factor elt-6): WBPaper00004833
- hcp-3 (Histone H3-like centromeric protein hcp-3): uncertain, WBPaper00005281
- lsy-27 (Zinc finger protein lsy-27): WBPaper00040986
- mab-5 (Homeobox protein mab-5): WBPaper00001639
- myrf-2 (Myelin regulatory factor homolog 2, N-terminal): WBPaper00040986
- nhr-2 (Nuclear hormone receptor family member nhr-2): uncertain, WBPaper00002779
- ten-1 (EGF-like domain-containing protein;Teneurin-1;Tox-GHH domain-containing protein): WBPaper00025239

Genes expressed here: enriched, WBPaper00061340 (299):
acr-7, afd-1, ape-1, art-1, aspm-1, atg-16.2, B0222.10, B0228.1, bam-2, bath-10, bed-2, bmk-1, bub-1, C01G6.2, C01G6.3, C03B1.14, C03B1.3, C04E6.7, C05B5.1, C05B5.4, C06E7.4, C06G4.4, C07A9.13, C07D10.5, C08B11.9,
C08F1.10, C09G4.4, C17E4.11, C17G1.5, C17H12.2, C18D4.6, C24H12.6, C25G4.7, C29F7.3, C33A11.2, C37C3.17, C44C10.11, C48D1.1, capg-2, cdc-5L, cdc-6, cdk-1, cec-3, ceh-6, ceh-89, ceh-99, ces-2, cgef-1, citk-1, citk-2,
cks-1, clc-7, clec-266, cmt-1, cnd-1, cog-1, col-111, cox-10, cpsf-3, ctf-18, ctr-9, cutl-16, cutl-18, cutl-25, cutl-29, cutl-3, cutl-9, cyb-1, cyb-3, D1046.16, dep-1, dex-1, die-1, dnc-1, dnsn-1,
duxl-1, E01G4.5, EEED8.15, egl-38, F02D8.4, F07F6.8, F10E9.11, F14F7.5, F14F7.7, F15D3.9, F22B8.7, F26A1.7, F29G9.7, F33E11.3, F36H12.17, F36H5.13, F38A1.8, F38B6.6, F40G9.14, F40G9.15, F40G9.5, F40G9.6, F40H3.6, F43G6.4, F44F1.4,
F44F1.6, F47E1.4, F52B5.7, F53C3.11, F53E4.1, F54D5.5, F56H9.2, F59E12.1, fah-1, fbxb-100, fbxb-101, fbxb-15, fbxb-37, fbxb-45, fbxb-56, fbxb-66, fbxb-78, fbxb-85, fbxb-91, fbxb-93, fbxb-99, fbxc-25, fbxc-36, fbxc-39, fbxc-40,
fbxo-11.2, fkb-7, flh-1, gadr-5, gadr-6, gcna-1, gdh-1, gem-4, gex-2, glit-1, gmn-1, gpn-1, H03G16.5, H14E04.2, H28G03.2, ham-2, her-1, hil-2, his-24, his-72, hlh-2, hmg-1.1, hmg-11, hrpa-1, igcm-3,
ilkp-1, ins-34, inx-2, inx-3, ippk-1, jmjd-2, K01A2.5, K01A6.5, K09C8.2, kbp-3, kle-2, knl-2, knl-3, larp-5, lin-12, lin-5, lit-1, lon-1, lsy-2, mab-9, mboa-3, mcm-7, mdf-2, mdt-10, met-2,
mfsd-13.1, mig-14, mig-22, mix-1, mnk-1, mob-3, mom-2, nape-1, ncx-3, nhr-25, nkat-1, nob-1, npp-8, nrfl-1, nsy-1, nurf-1, pab-2, pal-1, pals-17, parg-1, pes-5, phac-1, phf-10, phf-30, phf-5,
phkg-1, pid-2, pigg-1, plag-15, plr-1, plrg-1, prdx-2, pzls-1, R02F2.5, R119.5, rad-54.L2, ref-2, rei-1, ret-1, rgl-1, rgs-1, rha-1, rike-1, rsa-2, sap-49, sas-5, sas-7, sdn-1, sdz-14, sec-61.A,
set-15, sex-1, sgo-1, skr-21, slx-1, smrn-1, sms-2, smvt-1, snrp-200, snrp-40.1, sox-2, sqv-5, srgp-1, ssup-72, sto-1, str-141, sup-26, swsn-4, sym-2, T04D3.1, T05H4.11, T23F2.5, T25B9.8, T25D3.3, T27A1.2,
T27A1.3, T27A8.7, T28A8.3, T28B8.1, T28C6.11, T28D9.1, taf-2, taf-7.1, tir-1, tlp-1, top-3B, tpra-1, tsp-9, ttm-1, txbp-3, unc-84, vab-1, vab-15, vab-23, W04A8.1, W05H12.2, W08F4.13, xpc-1, Y11D7A.7, Y17G9B.2,
Y37A1A.4, Y37E3.30, Y38H6C.20, Y39G10AL.1, Y45G5AM.7, Y46H3C.5, Y50D4A.4, Y51A2D.21, Y51H7C.15, Y52B11A.19, Y54F10BM.9, Y57G11C.51, Y65A5A.1, Y71A12B.15, Y71F9AL.7, Y82E9BR.17, ZK1053.4, ZK1236.9, ZK177.1, ZK355.2, ZK512.1, ZK856.16, ZK856.4, ZK930.2
